Organism: Canis lupus familiaris
Source: Gene Ontology annotations
Aspect: biological process
Evidence codes: IEA electronic annotation

Genes annotated directly (1):
- POU3F3 (POU class 3 homeobox 3): involved in, IEA

GO term: metanephric macula densa development
The process whose specific outcome is the progression of the metanephric macula densa over time, from its formation to the mature structure. The metanephric macula densa is an area of specialized cells in the distal tubule of the metanephros that makes contact with the vascular pole of the glomerulus.
Identifier: GO:0072227
Parent terms: is a macula densa development; is a metanephric nephron epithelium development; part of metanephric juxtaglomerular apparatus development
